Organism: Mus musculus
Source: Gene Ontology annotations
Aspect: biological process
Evidence codes: IMP mutant phenotype

Genes annotated directly (1):
- Ccr7 (C-C motif chemokine receptor 7): involved in, IMP PMID:10520991

Further genes annotated to more specific terms (14):
Btk, C3, Fcer1a, Fcer1g, Fcgr1, Fcgr3, Ighe, Ighg, Ighg1, Ighg2a, Ighg2b, Ighg2c, Ighg3, Zp3

GO term: positive regulation of hypersensitivity
Any process that activates or increases the frequency, rate, or extent of hypersensitivity.
Identifier: GO:0002885
Synonyms: up regulation of hypersensitivity; up-regulation of hypersensitivity; upregulation of hypersensitivity
Parent terms: is a positive regulation of acute inflammatory response to antigenic stimulus; is a regulation of hypersensitivity
Regulates: positively regulates hypersensitivity
Child terms with annotated genes: positive regulation of type III hypersensitivity (4); positive regulation of type IV hypersensitivity (1); positive regulation of type I hypersensitivity (10); positive regulation of type II hypersensitivity (10)
